Organism: Homo sapiens
Source: Human Phenotype Ontology gene annotations

Genes with this phenotype in their diseases (1):
- ACTC1 (actin alpha cardiac muscle 1): hypertrophic cardiomyopathy 11 (OMIM:612098, 5/14)

Phenotype: Subaortic ventricular septal bulge
A localized hypertrophy of the subaortic segment of the ventricular septum has been frequently described in elderly persons, and variously termed subaortic ventricular septal bulge (VSB), sigmoid-shaped septum, localized or discrete upper septal hypertrophy.
Identifier: HP:0031971
Parent terms: is a Abnormal left ventricular outflow tract morphology
